Organism: Rattus norvegicus
Source: Gene Ontology annotations
Aspect: cellular component
Evidence codes: IEA electronic annotation; ISO sequence orthology; ISS sequence or structural similarity

Genes annotated directly (5):
- Snx5 (sorting nexin 5): located in, ISS; IEA; ISO
- Vps26a (VPS26 retromer complex component A): located in, ISS; ISO
- Ankrd27 (ankyrin repeat domain 27): located in, IEA; ISO
- Vps35 (VPS35 retromer complex component): located in, ISO
- Snx6 (sorting nexin 6): located in, IEA; ISO

GO term: tubular endosome
A network of fine tubules in the vicinity of the Golgi complex and around the centriole.
Identifier: GO:0097422
Parent terms: is a cellular anatomical structure; part of endosome
